regulation of fibroblast growth factor receptor signaling pathway
Sus scrofa, Gene Ontology annotations

Any process that modulates the frequency, rate or extent of fibroblast growth factor receptor signaling pathway activity.

Identifier: GO:0040036
Synonyms: regulation of FGF receptor signaling pathway; regulation of FGF receptor signalling pathway; regulation of FGFR signaling pathway
Parent terms: is a regulation of signal transduction; is a regulation of cellular response to growth factor stimulus
Regulates: regulates fibroblast growth factor receptor signaling pathway
Child terms with annotated genes: negative regulation of fibroblast growth factor receptor signaling pathway (10); positive regulation of fibroblast growth factor receptor signaling pathway (2)
Aspect: biological process
Evidence codes: IEA electronic annotation

Genes annotated directly (2):
- SULF1 (sulfatase 1): involved in, IEA
- LRIT3 (leucine rich repeat, Ig-like and transmembrane domains 3): involved in, IEA

Further genes annotated to more specific terms (11):
APLN, CREB3L1, GPC1, ITGB1, PRKD2, SHISA2, SPRY1, SPRY2, SPRY3, SULF2, THBS1
